Organism: Pseudomonas aeruginosa PAO1
Source: Gene Ontology annotations
Aspect: biological process
Evidence codes: IBA biological aspect of ancestor

Genes annotated directly (1):
- PA4358 (ferrous iron transporter B): involved in, IBA

GO term: iron ion import across plasma membrane
The directed movement of iron ions from outside of a cell, across the plasma membrane and into the cytosol.
Identifier: GO:0098711
Synonyms: iron ion import into cell
Parent terms: is a iron import into cell; is a iron ion transmembrane transport; is a inorganic cation import across plasma membrane
